Signaling by Hippo
Homo sapiens, Harmonizome dataset Reactome Pathways 2024

Link: https://reactome.org/PathwayBrowser/#/R-HSA-2028269
Set type: pathway
Association: protein-pathway associations from curated pathways
Measurement: association by literature curation

Genes (20):
CASP3, NPHP4, MOB1B, AMOT, STK3, YAP1, WWTR1, AMOTL2, WWC1, LATS1, AMOTL1, TJP2, STK4, YWHAE, SAV1, DVL2, MOB1A, YWHAB, TJP1, LATS2
